Gene set: PMC9464399-12872 2022 2841 MOESM3 ESM.xlsx-all Genes-7 D Vs 28 D Up
Species: Homo sapiens
Database: Enrichr library Rummagene signatures
Study: PMC9464399
Set type: gene sets mined from supplementary tables of open-access papers
Resource: https://rummagene.com/

Labelled up (41):
- ABRACL (ABRA C-terminal like)
- ACSL5 (acyl-CoA synthetase long chain family member 5)
- ARG2 (arginase 2)
- ARRB2 (arrestin beta 2)
- BEST1 (bestrophin 1)
- BUB1B (BUB1 mitotic checkpoint serine/threonine kinase B)
- CDCA5 (cell division cycle associated 5)
- CENPE (centromere protein E)
- CSF2RB (colony stimulating factor 2 receptor subunit beta)
- DHDH (dihydrodiol dehydrogenase)
- DRAXIN (dorsal inhibitory axon guidance protein)
- EZH2 (enhancer of zeste 2 polycomb repressive complex 2 subunit)
- FMN1 (formin 1)
- GGACT (gamma-glutamylamine cyclotransferase)
- GIMAP4 (GTPase, IMAP family member 4)
- GMIP (GEM interacting protein)
- GRHL1 (grainyhead like transcription factor 1)
- GRM4 (glutamate metabotropic receptor 4)
- GSDMA (gasdermin A)
- HCLS1 (hematopoietic cell-specific Lyn substrate 1)
- HMGA1 (high mobility group AT-hook 1)
- HNMT (histamine N-methyltransferase)
- IDH1 (isocitrate dehydrogenase (NADP(+)) 1)
- KCNJ1 (potassium inwardly rectifying channel subfamily J member 1)
- KCNK13 (potassium two pore domain channel subfamily K member 13)
- LRRC61 (leucine rich repeat containing 61)
- MIS18BP1 (MIS18 binding protein 1)
- N4BP3 (NEDD4 binding protein 3)
- NAALADL1 (N-acetylated alpha-linked acidic dipeptidase like 1)
- NDC80 (NDC80 kinetochore complex component)
- NDNF (neuron derived neurotrophic factor)
- PF4 (platelet factor 4)
- PF4V1 (platelet factor 4 variant 1)
- RGL3 (ral guanine nucleotide dissociation stimulator like 3)
- SCN10A (sodium voltage-gated channel alpha subunit 10)
- SCN2A (sodium voltage-gated channel alpha subunit 2)
- SNX20 (sorting nexin 20)
- ST8SIA4 (ST8 alpha-N-acetyl-neuraminide alpha-2,8-sialyltransferase 4)
- VAV3 (vav guanine nucleotide exchange factor 3)
- WAS (WASP actin nucleation promoting factor)
- WDR76 (WD repeat domain 76)
